DNA-templated Transcription (GO:0006351)
Homo sapiens, Enrichr library GO Biological Process 2026

Set type: genes annotated to a Gene Ontology biological process
Resource: http://www.geneontology.org/

Genes (215):
ABT1 AFF1 AFF2 AFF3 AFF4 ANG ARRB2 ATF4 ATOH1 BAZ2A BRF1 BTBD18 CAVIN1 CBFB CCDC124 CCNK CCNT1 CCNT2 CDK12 CDK7 CDK9 CEBPA CEBPD COPS2 CRCP
CREB3 CREBL2 DDX21 DDX5 DEAF1 DEK DRAP1 DTX1 E2F1 ELL3 ELOA2 EPC1 ERCC2 ERCC3 ERCC6 EREG ETS1 ETV1 ETV7 FAM170A FOS FOXE3 FOXO3 FUBP3 GCM1
GCM2 GLIS3 GMEB2 GTF2A1 GTF2A1L GTF2A2 GTF2B GTF2E1 GTF2E2 GTF2F1 GTF2F2 GTF2H1 GTF2H2 GTF2H3 GTF2H4 GTF2H5 GTF3A GTF3C1 GTF3C2 GTF3C3 GTF3C4 GTF3C5 GTF3C6 HIPK3 HOXD3
HSF2BP IRF3 IRF9 IVNS1ABP KLF13 LHX1 MAF MARS1 MBD1 MED16 MED20 MED4 MEF2A MKRN2 MLF1 MNT MRPL12 MTERF1 NAT14 NCOA6 NFAT5 NFE2L3 NFIC NFIL3 NFIX
NFKB1 NFKBIB NFX1 NFYA NIFK NKX2-8 NKX3-2 NOCT NR4A2 PARP1 PAX1 PAX5 PAX8 PDX1 PIR PKNOX1 PMF1 POLR1A POLR1C POLR1D POLR1G POLR2A POLR2B POLR2C POLR2D
POLR2E POLR2F POLR2G POLR2H POLR2I POLR2J POLR2J2 POLR2J3 POLR2K POLR2L POLR3A POLR3B POLR3C POLR3D POLR3E POLR3F POLR3G POLR3GL POLR3H POLR3K POLRMT PPP5C PRMT5 PTMA PWP1
RBMX RNPS1 RO60 RPAP2 RRAGC RREB1 RSF1 SCX SETX SIRT7 SLC25A33 SMAD1 SMAD2 SMAD4 SMARCA5 SMN1 SNAPC2 SNAPC3 SOX5 SPIN1 SPTY2D1 SUPT16H SUPT3H TAF1 TAF10
TAF11 TAF12 TAF13 TAF1A TAF1B TAF1C TAF4 TAF5 TAF5L TAF6 TAF7 TBP TBPL1 TBPL2 TCEA2 TCFL5 TFAM TFB2M TFDP1 THAP1 THRA THRB TOPORS TP53 TRIM24
TRIP11 TRIP13 TSC22D1 TTF1 TTF2 TWNK UBTF UBTFL1 USPL1 XAB2 XBP1 YBX2 ZBTB7B ZNF141 ZNF345
